Organism: Xenopus tropicalis
Source: Gene Ontology annotations
Aspect: biological process
Evidence codes: IBA biological aspect of ancestor; ISS sequence or structural similarity

Genes annotated directly (1):
- cxcl12 (C-X-C motif chemokine ligand 12): acts upstream of or within, ISS

Genes annotated directly: involved in, IBA (19):
ackr4 bdkrb2 ccr10 ccr2 ccr3 ccr6 ccr7 ccr8 ccr9 cxcr3 cxcr4 cxcr5 dock4 gpr25 LOC100491716 pdgfrb rac3 rhog rxfp4

Further genes annotated to more specific terms (12):
- LOC100496148 (galectin-4)
- agtr1 (angiotensin II receptor type 1)
- LOC116406955 (galectin-3-like)
- agtr2 (angiotensin II receptor type 2)
- LOC101733812 (type-1 angiotensin II receptor)
- cxcl16 (C-X-C motif chemokine ligand 16)
- itgb2 (integrin subunit beta 2)
- lgals3 (lectin, galactoside-binding, soluble, 3)
- scg2 (secretogranin II)
- pikfyve (phosphoinositide kinase, FYVE finger containing)
- cxcr2 (C-X-C motif chemokine receptor 2)
- aplnr (apelin receptor)

GO term: cell chemotaxis
The directed movement of a motile cell guided by a specific chemical concentration gradient. Movement may be towards a higher concentration (positive chemotaxis) or towards a lower concentration (negative chemotaxis).
Identifier: GO:0060326
Parent terms: is a chemotaxis; is a cell migration; part of cellular response to chemical stimulus
Child terms with annotated genes: leukocyte chemotaxis (12)
